microRNA set: ion channel binding
Species: Mus musculus
Database: miEAA, miRPathDB GO Molecular function mature

microRNAs (1):
mmu-miR-16-5p
